# Retinal Detachment

Organism: Homo sapiens
Source: Enrichr library DisGeNET
Set type: genes associated with a disease
Resource: https://www.disgenet.org

Genes (95):
ACE, AIFM1, APAF1, B3GALNT2, B4GAT1, BAP1, BEST1, BNIP3, CAPN5, CASP3, CASP9, CCL2, CCN2, CCR5, CHST14, COL11A1, COL18A1, COL2A1, COL4A1, COL9A1, COL9A2, COL9A3, CRB1, CRPPA, CTNNB1,
CXCL1, CXCL12, CYP1B1, CYSLTR2, DAG1, EDN1, EPO, EPOR, FAS, FBLN2, FBN1, FGFR1, FKRP, FKTN, FN1, FZD4, GCH1, GFAP, GNA11, GNAQ, HLA-C, HMGB1, HP, IFNA2, IKBKG,
IL10, IL6, JAK2, KIF11, LARGE1, LRP2, LRP5, LTA, LTBP2, MAP1LC3A, MDM2, MYOC, NDP, NPY1R, NR3C2, NSMCE2, NTRK1, PAX6, PKD2L1, PLOD1, POMGNT1, POMGNT2, POMK, POMT1, POMT2,
PRKCQ, PTEN, PTPN22, PVR, RXYLT1, SERPINF1, SF3B1, SLC3A2, SLCO4A1, TEK, TENM3, TNF, TNFSF10, TP53, TRBV20OR9-2, TUBGCP6, TYR, VEGFA, XIAP, XYLT2
